TG(20:4(5Z,8Z,11Z,14Z)/20:1(11Z)/18:3(9Z,12Z,15Z))
Homo sapiens, Harmonizome dataset HMDB Metabolites of Enzymes

Link: http://www.hmdb.ca/metabolites/HMDB54137
Set type: metabolite
Association: protein-metabolite associations by manual literature curation
Measurement: association by literature curation

Genes (34):
- APOA1 (apolipoprotein A1)
- APOA4 (apolipoprotein A4)
- APOA5 (apolipoprotein A5)
- APOB (apolipoprotein B)
- APOC3 (apolipoprotein C3)
- APOE (apolipoprotein E)
- CD36 (CD36 molecule (CD36 blood group))
- CEL (carboxyl ester lipase)
- CES1 (carboxylesterase 1)
- CETP (cholesteryl ester transfer protein)
- CPT1A (carnitine palmitoyltransferase 1A)
- CPT1B (carnitine palmitoyltransferase 1B)
- CPT2 (carnitine palmitoyltransferase 2)
- DGAT1 (diacylglycerol O-acyltransferase 1)
- DGAT2 (diacylglycerol O-acyltransferase 2)
- LIPA (lipase A, lysosomal acid type)
- LIPC (lipase C, hepatic type)
- LIPE (lipase E, hormone sensitive type)
- LIPF (lipase F, gastric type)
- LIPG (lipase G, endothelial type)
- LPL (lipoprotein lipase)
- MGLL (monoglyceride lipase)
- MOGAT1 (monoacylglycerol O-acyltransferase 1)
- MOGAT2 (monoacylglycerol O-acyltransferase 2)
- MOGAT3 (monoacylglycerol O-acyltransferase 3)
- MTTP (microsomal triglyceride transfer protein)
- P4HB (prolyl 4-hydroxylase subunit beta)
- PLB1 (phospholipase B1)
- PNLIP (pancreatic lipase)
- PNLIPRP1 (pancreatic lipase related protein 1)
- PNLIPRP2 (pancreatic lipase related protein 2 (gene/pseudogene))
- PNPLA3 (patatin like domain 3, 1-acylglycerol-3-phosphate O-acyltransferase)
- PNPLA4 (patatin like domain 4, phospholipase and triacylglycerol lipase)
- SLC27A1 (solute carrier family 27 member 1)
